GO term: lysophospholipid:sodium symporter activity
Species: Sus scrofa
Database: Gene Ontology annotations
Description: Enables the directed movement of lysophospholipids from one side of a membrane to the other. A lysophospholipid is a phospholipid that lacks one of its fatty acyl chains; it is an intermediate formed during digestion of dietary and biliary phospholipids.
Identifier: GO:0051978
Parent terms: is a solute:sodium symporter activity; is a organophosphate ester transmembrane transporter activity; is a lipid transmembrane transporter activity; is a carbohydrate derivative transmembrane transporter activity
Aspect: molecular function
Evidence codes: IBA biological aspect of ancestor; IEA electronic annotation

Genes annotated directly (2):
- MFSD2A (MFSD2 lysolipid transporter A, lysophospholipid): enables, IBA; IEA
- SPNS1 (SPNS lysolipid transporter 1, lysophospholipid): enables, IEA
